Factor: RFX1 (regulatory factor X1) (part 4 of 4)
Species: Homo sapiens
Database: GTRD 20.06
Method: at least one ChIP-seq meta-cluster of the factor in the promoter, -1000 to +100 bp from the transcription start site

Bound genes, continued:
RCAN1, RCAN3, RCBTB1, RCC1L, RCCD1, RCHY1, RCL1, RCN1, RCN2, RCOR3, RD3, RDH10, RDH13, RDH14, RDH5, RDM1P5, RECQL, RECQL5, REEP1, REEP2, REEP3, REEP5, REEP6, REL-DT, RELA,
RENBP, REPIN1, REPS1, RER1, RERE, RERG-AS1, RESF1, RETSAT, REV3L, REXO2, REXO4, REXO5, RFC2, RFC4, RFC5, RFESD, RFFL, RFK, RFT1, RFTN1, RFWD3, RFX1, RFX2, RFX3, RFX4,
RFX5, RFXANK, RGCC, RGL1, RGL2, RGMB, RGMB-AS1, RGPD2, RGPD8, RGS12, RGS14, RGS16, RGS2, RGS20, RGS3, RGS5, RGS9BP, RGSL1, RHAG, RHBDD1, RHBDD2, RHBDD3, RHBDF1, RHBG, RHCE,
RHEB, RHEBL1, RHOA, RHOBTB3, RHOC, RHPN1, RHPN1-AS1, RHPN2, RIBC1, RIBC2, RIC1, RIC8A, RIC8B, RIDA, RIIAD1, RILPL2, RIMKLB, RIMOC1, RIN1, RIN2, RIN3, RING1, RINT1, RIOK1, RIOK2,
RIOX1, RIPK1, RIPK2, RIPOR1, RITA1, RLF, RLIG1, RLIM, RMC1, RMDN1, RMDN3, RMI1, RMI2, RMND5A, RMP24, RMP64, RMRP, RN7SK, RN7SKP114, RN7SKP134, RN7SKP175, RN7SKP241, RN7SKP37, RN7SL2, RN7SL211P,
RN7SL296P, RN7SL311P, RN7SL371P, RN7SL417P, RN7SL435P, RN7SL451P, RN7SL497P, RN7SL499P, RN7SL525P, RN7SL653P, RN7SL684P, RN7SL693P, RN7SL738P, RN7SL832P, RNA5SP122, RNA5SP146, RNA5SP21, RNA5SP322, RNA5SP366, RNA5SP432, RNASEH1, RNASEH1-DT, RNASEH2B, RNASEH2C, RNASEK,
RNASEK-C17orf49, RND1, RND2, RND3, RNF103, RNF11, RNF112, RNF113A, RNF115, RNF123, RNF126, RNF13, RNF138, RNF139, RNF139-DT, RNF14, RNF141, RNF144B, RNF145, RNF149, RNF157-AS1, RNF168, RNF169, RNF182, RNF19A,
RNF19B, RNF20, RNF207, RNF212, RNF213-AS1, RNF216, RNF216P1, RNF217, RNF217-AS1, RNF220, RNF222, RNF25, RNF31, RNF32, RNF32-DT, RNF34, RNF38, RNF40, RNF41, RNF43, RNF5, RNF6, RNF8, RNFT2, RNGTT,
RNMT, RNPC3-DT, RNPEP, RNPS1, RNU1-1, RNU1-123P, RNU11, RNU2-17P, RNU2-23P, RNU4-2, RNU5A-8P, RNU5B-1, RNU5E-1, RNU5E-4P, RNU5F-8P, RNU6-1, RNU6-1105P, RNU6-1181P, RNU6-1219P, RNU6-1227P, RNU6-1306P, RNU6-204P, RNU6-316P, RNU6-320P, RNU6-55P,
RNU6-564P, RNU6-694P, RNU6-821P, RNU6-859P, RNU6-89P, RNU6-92P, RNU6ATAC, RNU7-1, RNU7-107P, RNU7-195P, RNU7-27P, RNU7-54P, RNU7-74P, RNVU1-19, RNVU1-2, RNVU1-21, RNVU1-22, RNVU1-3, RNVU1-32, RNVU1-4, RNVU1-6, RNY1, RO60, ROBO3, ROCK2,
ROGDI, ROPN1L, RORA-AS1, RORC, RP2, RP9, RPA2, RPA3, RPAIN, RPAP1, RPAP2, RPF2, RPGR, RPGRIP1L, RPH3AL, RPIA, RPL10, RPL10P15, RPL11, RPL12, RPL12P26, RPL13, RPL13A, RPL13AP11, RPL13AP27,
RPL14, RPL15, RPL15P11, RPL17, RPL17-C18orf32, RPL17P41, RPL18, RPL18A, RPL21, RPL22L1, RPL23, RPL23A, RPL23AP7, RPL23AP77, RPL23AP79, RPL23AP82, RPL26, RPL27A, RPL28, RPL29, RPL29P34, RPL30, RPL30P13, RPL31, RPL31P29,
RPL32, RPL32P27, RPL34, RPL34-DT, RPL35, RPL35A, RPL36, RPL36A, RPL36A-HNRNPH2, RPL36AL, RPL37, RPL37A, RPL37A-DT, RPL38, RPL39, RPL39L, RPL4, RPL41, RPL5, RPL6, RPL7, RPL7A, RPL7L1, RPL8, RPLP0,
RPLP1, RPN1, RPP14, RPP38, RPP38-DT, RPP40, RPRD1B, RPRD2, RPRML, RPS10, RPS10-NUDT3, RPS12, RPS15, RPS15A, RPS16, RPS17, RPS18, RPS19, RPS19BP1, RPS2, RPS20P28, RPS20P29, RPS23, RPS24, RPS25,
RPS26, RPS27, RPS27A, RPS27L, RPS3, RPS3A, RPS4XP16, RPS4Y1, RPS5, RPS6, RPS6KA1, RPS6KA2, RPS6KA3, RPS6KA4, RPS6KA5, RPS6KB1, RPS6P21, RPS7, RPS8, RPS9, RPSAP31, RPTOR, RPUSD3, RPUSD4, RRAGA,
RRAGB, RRAGC, RRAGC-DT, RRAGD, RRBP1, RREB1, RRM2, RRM2B, RRN3, RRN3P1, RRN3P4, RRP1, RRP12, RRP15, RRP1B, RRP9, RSAD1, RSBN1, RSBN1L, RSF1, RSL1D1, RSL24D1, RSPH1, RSPH1-DT, RSPH14,
RSPH3, RSPH4A, RSPH9, RSPRY1, RSRC1, RSRC2, RSRP1, RSU1, RTCA, RTCB, RTEL1, RTF1, RTF2, RTKN, RTL10, RTL5, RTL6, RTL8A, RTN1, RTN2, RTN3, RTN4, RTN4IP1, RTN4RL1, RTP1,
RTP5, RTTN, RUBCN, RUFY1, RUFY2, RUMY1, RUNDC1, RUNDC3A, RUSC1, RUSC1-AS1, RUSC2, RUSF1, RUSF1-DT, RUVBL1, RUVBL2, RWDD1, RWDD2B, RXRB, RYK, S100A10, S100A11, S100A14, S100A2, S100A4, S100P,
S100PBP, S100Z, SAAL1, SAC3D1, SACK1A, SACK1D, SACK1H, SACM1L, SAE1, SAFB, SAFB2, SAGE1, SAMD12, SAMD13, SAMD4B, SAMM50, SANBR, SAP18, SAP30, SAP30-DT, SAP30BP, SAP30L, SAP30L-AS1, SAPCD2, SAR1A,
SAR1B, SARAF, SARDH, SARM1, SARNP, SARS2, SART1, SASH1, SASS6, SAT1, SAT1-DT, SAT2, SATB1, SAV1, SAXO2, SAXO3, SAXO4, SAXO5, SAXO6, SBDS, SBDSP1, SBF1, SBF2, SBK1, SBNO1,
SBSN, SCAF1, SCAI, SCAMP1-AS1, SCAMP2, SCAMP3, SCAMP4, SCAP, SCAPER, SCARB1, SCARB2, SCARNA13, SCARNA2, SCCPDH, SCD, SCFD1, SCFD2, SCG5, SCLT1, SCML1, SCML4, SCN4B, SCN5A, SCNN1A, SCO1,
SCOC, SCRN1, SCRN2, SCRN3, SCUBE1, SCUBE2, SCYL1, SCYL3, SDAD1, SDAD1P1, SDC2, SDCBP, SDCBP2-AS1, SDCCAG8, SDE2, SDF2, SDF2L1, SDHA, SDHAF1, SDHAF3, SDHAF4, SDHAP1, SDHAP2, SDHC, SDHD,
SEC13, SEC14L1, SEC14L5, SEC16A, SEC22A, SEC22C, SEC23A, SEC23B, SEC23IP, SEC24C, SEC24D, SEC31A, SEC61A1, SEC61A2, SEC61B, SEC61G, SEC61G-DT, SEC62, SEC63, SECISBP2L, SEH1L, SEL1L, SEL1L2, SELENOF, SELENOI,
SELENOK, SELENOOLP, SELENOP, SELENOT, SELENOV, SEM1, SEMA3C, SEMA3G, SEMA4A, SEMA4B, SEMA4D, SEMA4F, SEMA6C, SENP1, SENP2, SENP6, SENP7, SEPHS1, SEPSECS, SEPTIN10, SEPTIN2, SEPTIN5, SEPTIN7, SEPTIN7-DT, SEPTIN7P13,
SEPTIN7P2, SEPTIN7P9, SEPTIN9, SERAC1, SERBP1, SERF2, SERGEF, SERINC1, SERINC2, SERINC3, SERINC4, SERP1, SERPINB5, SERPINB6, SERPINE1, SERPINF1, SERPINH1, SERPINI1, SERTAD1, SERTAD3, SESN1, SESN2, SESTD1, SET, SETD3,
SETD4, SETD5, SETD6, SETD9, SEZ6, SEZ6L, SF1, SF3A1, SF3A2, SF3A3, SF3B1, SF3B2, SF3B4, SF3B5, SFI1, SFN, SFR1, SFT2D1, SFT2D3, SFTPA2, SFTPD, SFXN2, SFXN5, SGF29, SGK1,
SGMS1, SGO1, SGO2, SGSM2, SGTA, SH2B1, SH2D5, SH3BGR, SH3BP5, SH3BP5L, SH3GL3, SH3PXD2B, SH3TC1, SH3YL1, SHANK2, SHARPIN, SHB, SHBG, SHC4, SHCBP1, SHCBP1L, SHD, SHH, SHKBP1, SHLD3,
SHMT1, SHMT2, SHOC2, SHQ1, SHROOM3, SIAE, SIAH1, SIAH2, SIDT2, SIGIRR, SIGMAR1, SIK2, SIK3, SIKE1, SIL1, SIN3A, SINHCAF, SIPA1L1, SIPA1L2, SIPA1L3, SIRAL1, SIRAL2, SIRT3, SIRT6, SIRT7,
SIVA1, SIX1, SIX2, SIX3, SIX3-AS1, SIX4, SIX5, SKA2, SKA3, SKAP1, SKAP1-AS2, SKAP2, SKIC2, SKIC8, SKIDA1, SKIL, SKP1, SKP2, SLA, SLAIN2, SLBP, SLC10A2, SLC10A3, SLC12A1, SLC12A2,
SLC12A2-DT, SLC12A6, SLC12A8, SLC15A4, SLC16A1, SLC16A13, SLC16A3, SLC16A6, SLC17A7, SLC17A8, SLC19A2, SLC1A1, SLC1A2-AS2, SLC1A3, SLC1A5, SLC1A6, SLC22A23, SLC22A4, SLC22A5, SLC23A1, SLC23A2, SLC25A1, SLC25A10, SLC25A12, SLC25A14,
SLC25A16, SLC25A17, SLC25A19, SLC25A24, SLC25A25, SLC25A26, SLC25A27, SLC25A28, SLC25A3, SLC25A35, SLC25A36, SLC25A37, SLC25A4, SLC25A40, SLC25A42, SLC25A45, SLC25A46, SLC25A5, SLC25A5-AS1, SLC25A53, SLC25A6, SLC26A2, SLC26A6, SLC27A1, SLC27A2,
SLC27A3, SLC27A4, SLC28A2-AS1, SLC2A1, SLC2A1-DT, SLC2A11, SLC2A2, SLC2A4, SLC2A8, SLC30A5, SLC30A6, SLC30A6-DT, SLC30A7, SLC30A9, SLC33A1, SLC35A1, SLC35A2, SLC35A3, SLC35A4, SLC35B1, SLC35B3, SLC35B4, SLC35C1, SLC35D1, SLC35E1,
SLC35G1, SLC35G6, SLC35H1, SLC38A12, SLC38A2, SLC38A2-AS1, SLC38A4-AS1, SLC38A5, SLC38A6, SLC38A9, SLC39A1, SLC39A11, SLC39A4, SLC39A6, SLC39A7, SLC39A8, SLC39A9, SLC3A2, SLC41A2, SLC43A2, SLC44A2, SLC46A3, SLC47A2, SLC48A1, SLC4A11,
SLC4A7, SLC4A8, SLC4A8-AS1, SLC50A1, SLC5A1, SLC5A2, SLC5A4-AS1, SLC5A6, SLC60A2, SLC60A2-DT, SLC66A1, SLC66A3, SLC6A12, SLC6A12-AS1, SLC6A16, SLC6A6, SLC71A2, SLC7A6, SLC7A6OS, SLC7A7, SLC7A8, SLC8A3, SLC9A1, SLC9A6, SLC9B1,
SLC9D1, SLF1, SLF2, SLFN5, SLIRP, SLIRP-OT1, SLK, SLMAP, SLPI, SLTM, SLU7, SMAD1, SMAD2, SMAD4, SMAD5, SMAGP, SMAP1, SMAP2, SMARCA2, SMARCA4, SMARCA5, SMARCAD1, SMARCAD1-DT, SMARCC1, SMARCD2,
SMARCD3, SMC1A, SMC1B, SMC3, SMC4, SMC6, SMCHD1, SMCR8, SMDT1, SMG1P7, SMG6, SMG7, SMG7-AS1, SMG8, SMIM13, SMIM14, SMIM14-DT, SMIM20, SMIM22, SMIM29, SMIM30, SMIM35, SMIM36, SMIM45, SMIM47,
SMIM7, SMKR1, SMNDC1, SMPD2, SMPD3, SMPD4, SMPD4BP, SMPD4P1, SMPDL3B, SMTN, SMU1, SNAP23, SNAP25-AS1, SNAP47, SNAPC1, SNAPC2, SNAPC3, SNAPC4, SNAPC5, SNAPIN, SNCAIP-AS2, SND1, SNED1, SNHG1, SNHG10,
SNHG11, SNHG12, SNHG15, SNHG16, SNHG19, SNHG20, SNHG21, SNHG25, SNHG28, SNHG29, SNHG32, SNHG33, SNHG4, SNHG7, SNIP1, SNORA13, SNORA14B, SNORA16A, SNORA21, SNORA26, SNORA48B, SNORA50C, SNORA67, SNORA69, SNORA72,
SNORA78, SNORA7A, SNORC, SNORD101, SNORD104, SNORD118, SNORD12C, SNORD15A, SNORD1C, SNORD24, SNORD25, SNORD26, SNORD27, SNORD3J, SNORD42B, SNORD45C, SNORD46, SNORD48, SNORD49A, SNORD55, SNORD58A, SNORD58B, SNORD60, SNORD72, SNORD84,
SNORD95, SNRNP35, SNRNP40, SNRNP70, SNRPA1, SNRPB, SNRPB2, SNRPC, SNRPD1, SNRPD2, SNRPD3, SNRPE, SNRPF, SNRPF-DT, SNRPG, SNTN, SNU13, SNX1, SNX10-AS1, SNX11, SNX12, SNX13, SNX14, SNX17, SNX21,
SNX25, SNX3, SNX30, SNX4, SNX8, SOAT1, SOBP, SOCS1, SOCS4, SOCS5, SOCS7, SOD2, SON, SORBS2, SORBS3, SORCS1, SORD, SORT1, SOS1, SOWAHD, SOX2-OT, SOX30, SOX6, SOX9, SOX9-AS1,
SP1, SP100, SP110, SP140L, SP2, SP4, SPA17, SPACA9, SPAG1, SPAG16, SPAG17, SPAG4, SPAG5, SPAG8, SPART, SPART-AS1, SPAST, SPATA13, SPATA17, SPATA18, SPATA2, SPATA24, SPATA33, SPATA4, SPATA6,
SPATA6L, SPATA7, SPATS2, SPATS2L, SPC24, SPCS1, SPCS2, SPDL1, SPDYA, SPECC1L, SPEF1, SPEF2, SPEM1, SPEN, SPESP1, SPG11, SPG21, SPHK2, SPICE1, SPIDR, SPIN2B, SPINDOC, SPINK4, SPINK5, SPINK6,
SPINT1, SPINT1-AS1, SPINT2, SPIRE2, SPMAP2L, SPMIP11, SPMIP3, SPMIP6, SPMIP7, SPNS1, SPOP, SPPL2A, SPPL2B, SPR, SPRED1, SPRED2, SPRED3, SPRING1, SPRR2D, SPRTN, SPRY1, SPRY4, SPRYD3, SPSB3, SPTBN4,
SPTLC1, SPTLC3, SPTSSB, SPTY2D1, SQLE, SQLE-DT, SQSTM1, SRA1, SRC, SRCAP, SRCIN1, SRD5A3, SREBF1, SREBF2, SREK1, SREK1IP1, SRFBP1, SRGAP1, SRGAP2, SRGAP2B, SRGAP3, SRGAP3-AS2, SRI, SRP14, SRP14-DT,
SRP19, SRP68, SRP72, SRP9, SRPRA, SRPRB, SRRD, SRRM1, SRRM2, SRRM2-AS1, SRRM3, SRRT, SRSF1, SRSF10, SRSF11, SRSF2, SRSF3, SRSF4, SRSF6, SRSF7, SS18, SS18L2, SSB, SSBP1, SSBP2,
SSBP3, SSBP4, SSC4D, SSH2, SSH3, SSMEM1, SSR1, SSR2, SSR3, SSR4, SSR4P1, SSRP1, SSTR5, SSTR5-AS1, SSUH2, SSX2IP, ST13, ST18, ST20, ST20-MTHFS, ST3GAL1, ST3GAL2, ST3GAL3, ST6GAL1, ST6GALNAC2,
ST6GALNAC3, ST7-AS2, ST7L, ST8SIA6-AS1, STAG3, STAG3L3, STAG3L5P, STAM2, STAP2, STARD10, STARD5, STARD6, STAT1, STAT2, STAT3, STAT4-AS1, STAT5B, STAT6, STAU2, STC2, STEAP2, STIM1, STIM1-AS1, STIM2, STIP1,
STK10, STK11IP, STK16, STK17B, STK25, STK32C, STK33, STK35, STK36, STK4, STK4-DT, STK40, STMN4, STMP1, STN1, STOML1, STOML2, STOX1, STOX2, STPG1, STPG2, STPG4, STRA6, STRADA, STRAP,
STRBP, STRIP1, STRIP2, STRN, STRN3, STRN4, STT3B, STX12, STX16, STX16-NPEPL1, STX18, STX18-AS1, STX2, STX3, STX4, STX5, STX5-DT, STX7, STX8, STXBP1, STXBP3, STXBP4, STXBP5-AS1, STYK1, STYX,
STYXL1, STYXL2, SUB1, SUCLG1, SUCLG2, SUCLG2-DT, SUDS3, SUGCT, SUGP2, SUGT1, SUGT1-DT, SUGT1P1, SUGT1P3, SUGT1P4-STRA6LP, SUGT1P4-STRA6LP-CCDC180, SULF2, SULT2A1, SUMO1, SUN1, SUN2, SUOX, SUPT4H1, SUPT5H, SUPT6H, SURF1,
SURF2, SUSD6, SUV39H1, SUV39H2, SVIL, SVIL-AS1, SVIP, SWI5, SWSAP1, SWT1, SYAP1, SYBU, SYCE3, SYCP2L, SYDE2, SYF2, SYMPK, SYN2, SYNCRIP, SYNE1, SYNGAP1, SYNGR4, SYNJ1, SYNJ2BP, SYNJ2BP-COX16,
SYNRG, SYS1, SYS1-DBNDD2, SYT10, SYT12, SYT17, SYT5, SYT6, SYVN1, SZRD1, SZT2, TAB1, TAB3, TACC2, TACO1, TADA2A, TADA2B, TAF1, TAF11, TAF13, TAF1A-AS1, TAF1B, TAF1C, TAF2, TAF3,
TAF4, TAF4B, TAF5, TAF6, TAF6L, TAF7, TAF8, TAF9, TAF9B, TAGAP-AS1, TAGLN2, TAMALIN, TANC1, TAOK1, TAOK2, TAP2, TAPBP, TAPT1, TARBP2, TARDBPP2, TARS1, TARS2, TAS1R1, TASP1, TAT-AS1,
TATDN1, TATDN2, TATDN3, TAX1BP1-AS1, TBATA, TBC1D10A, TBC1D10B, TBC1D12, TBC1D14, TBC1D15, TBC1D16, TBC1D17, TBC1D19, TBC1D2, TBC1D22A, TBC1D22B, TBC1D23, TBC1D25, TBC1D2B, TBC1D30, TBC1D31, TBC1D32, TBC1D4, TBC1D5, TBC1D8,
TBC1D9, TBC1D9-AS1, TBCA, TBCB, TBCC, TBCCD1, TBCEL, TBCK, TBKBP1, TBL1X, TBL2, TBL3, TBP, TBPL1, TBX3, TBX6, TCAF1, TCAIM, TCEA1, TCEA2, TCEANC2, TCERG1, TCF12, TCF19, TCF3,
TCF7L1, TCF7L2, TCFL5, TCHP, TCIRG1, TCN2, TCP1, TCP11, TCP11L1, TCP11L2, TCTA, TCTN1, TCTN2, TCTN3, TDP1, TDP2, TDRD10, TDRD3, TDRD9, TDRKH, TDRKH-AS1, TDRP, TEAD2, TEAD4, TECPR2,
TECR, TEDC1, TEDC2, TEFM, TEKT1, TEKT2, TEKT3, TEKT4, TEKT4P3, TEKTL1, TELO2, Telomerase-vert, TEN1, TEN1-CDK3, TENM2, TENM4, TENT2, TENT5A, TENT5C, TENT5C-DT, TENT5D, TEP1, TERC, TERF1, TESK1,
TESK2, TESMIN, TEX14, TEX26, TEX26-AS1, TEX264, TEX46, TEX51, TEX52, TEX55, TEX9, TFAM, TFAP2A, TFCP2, TFEB, TFG, TFIP11, TFIP11-DT, TFPT, TFRC, TGFB1I1, TGFB2, TGFB3, TGFBR3L, TGIF1,
TGM1, TGOLN2, TGS1, TH, THADA, THAP1, THAP10, THAP11, THAP12, THAP2, THAP5, THAP6, THAP7, THAP7-AS1, THAP8, THBS3, THBS3-AS1, THBS4, THEM4, THEM6, THNSL1, THOC1, THOC5, THOC6, THOP1,
THRAP3, THRB, THSD4-AS1, THTPA, THUMPD3, THUMPD3-AS1, THYN1, TIA1, TIAL1, TICRR, TIFA, TIGD1, TIGD2, TIGD4, TIGD6, TIMM10, TIMM10B, TIMM13, TIMM17B, TIMM21, TIMM22, TIMM23, TIMM23B, TIMM29, TIMM44,
TIMM50, TIMM8A, TIMM8B, TIMMDC1, TINAGL1, TINF2, TIPARP, TIPRL, TJP1, TJP2, TJP3, TK1, TK2, TLCD1, TLCD3B, TLDC2, TLE1, TLE3, TLE4, TLE6, TLL2, TLN1, TLN2, TLR1, TLR3,
TLR6, TM2D1, TM2D2, TM2D3, TM4SF19-AS1, TM7SF2, TM7SF3, TM9SF1, TM9SF2, TM9SF4, TMA16, TMA7, TMBIM4, TMBIM6, TMC4, TMC6, TMCC1, TMCC1-DT, TMCC2, TMCO6, TMED1, TMED10, TMED2, TMED3, TMED4,
TMED5, TMED7, TMED7-TICAM2, TMED8, TMED9, TMEM102, TMEM105, TMEM106C, TMEM107, TMEM108, TMEM109-DT, TMEM11, TMEM11-DT, TMEM115, TMEM116, TMEM120A, TMEM120B, TMEM121, TMEM125, TMEM126B, TMEM127, TMEM130, TMEM131, TMEM131L, TMEM132A,
TMEM132B, TMEM134, TMEM138, TMEM139, TMEM141, TMEM144, TMEM14A, TMEM14B, TMEM14B-DT, TMEM161A, TMEM165, TMEM167A, TMEM167B, TMEM167B-DT, TMEM169, TMEM170A, TMEM170B, TMEM179B, TMEM18, TMEM182, TMEM184A, TMEM184C, TMEM185A, TMEM186, TMEM187,
TMEM190, TMEM191C, TMEM192, TMEM198B, TMEM205, TMEM209, TMEM212, TMEM214, TMEM216, TMEM217, TMEM218, TMEM219, TMEM222, TMEM230, TMEM231, TMEM232, TMEM233, TMEM234, TMEM237, TMEM238, TMEM248, TMEM250, TMEM253, TMEM254, TMEM256,
TMEM258, TMEM260, TMEM265, TMEM267, TMEM30A-DT, TMEM35B, TMEM38A, TMEM39A, TMEM39B, TMEM41A, TMEM43, TMEM50A, TMEM50B, TMEM53, TMEM59, TMEM62, TMEM63C, TMEM64, TMEM65, TMEM67, TMEM68, TMEM69, TMEM86A, TMEM87B, TMEM8B,
TMEM9, TMEM91, TMEM94, TMEM95, TMEM97, TMEM9B, TMF1, TMIE, TMOD3, TMPOP2, TMPPE, TMPRSS11F, TMPRSS5, TMPRSS6, TMPRSS7, TMSB4XP4, TMT1B, TMTC2, TMTC3, TMUB2, TMX1, TMX2, TMX2-CTNND1, TMX4, TNFAIP1,
TNFAIP3, TNFAIP8, TNFRSF10A, TNFRSF10A-DT, TNFRSF10B, TNFRSF19, TNFRSF21, TNFSF12, TNIP2, TNK1, TNK2, TNKS, TNKS2, TNKS2-DT, TNPO1, TNPO2, TNPO3, TNRC6A, TNRC6B, TNS1, TNS2-AS1, TNS3, TNS4, TNXB, TOB1,
TOB2, TOE1, TOGARAM1, TOGARAM2, TOLLIP, TOM1L1, TOM1L2, TOMM20, TOMM22, TOMM34, TOMM40, TOMM40L, TOMM6, TOMM7, TOMM70, TOP1, TOP2A, TOP2B, TOP3A, TOP3B, TOP6BL, TOPORS, TOR1AIP1, TOR1AIP2, TOR2A,
TOR3A, TOR4A, TOX4, TP53, TP53BP1, TP53INP1, TP53RK, TP53TG1, TPCN1, TPD52L2, TPGS1, TPI1P2, TPK1, TPM1, TPM3, TPM3P9, TPM4, TPMT, TPP2, TPPP3, TPR, TPRA1, TPRG1, TPRG1L, TPRN,
TPRXL, TPST1, TPST2, TPX2, TRA2A, TRA2B, TRAF2, TRAF3IP2, TRAF3IP2-AS1, TRAF4, TRAF7, TRAFD1, TRAIP, TRAK1, TRAM1, TRAP1, TRAPPC1, TRAPPC11, TRAPPC12, TRAPPC13, TRAPPC14, TRAPPC2, TRAPPC2L, TRAPPC3, TRAPPC4,
TRAPPC6B, TRAPPC8, TRAPPC9, TRBV30, TRDMT1, TREM1, TRERF1, TREX1, TRGJP2, TRIAP1, TRIB1, TRIM16L, TRIM17, TRIM2, TRIM23, TRIM24, TRIM28, TRIM29, TRIM32, TRIM33, TRIM36, TRIM37, TRIM39, TRIM4, TRIM41,
TRIM46, TRIM47, TRIM5, TRIM66, TRIM68, TRIM69, TRIM80P, TRIO, TRIOBP, TRIP11, TRIP12, TRIP4, TRIQK, TRIR, TRIT1, TRMO, TRMT10A, TRMT10C, TRMT11, TRMT112, TRMT13, TRMT1L, TRMT2A, TRMT44, TRMT5,
TRMT6, TRMT61A, TRMT61B, TRMT9B, TRNT1, TROAP, TRPC6, TRPM4, TRPM7, TRPS1, TRPT1, TRPV3, TRRAP, TRUB1, TRUB2, TSACC, TSC1, TSC22D1, TSC22D2, TSC22D3, TSC22D4, TSEN2, TSFM, TSG101, TSGA10,
TSGA10IP, TSHR, TSHZ1, TSKU, TSKU-AS1, TSLIG1, TSLIG2, TSN, TSNAX, TSNAX-DT, TSNAXIP1, TSPAN1, TSPAN15, TSPAN16, TSPAN17, TSPAN19, TSPAN3, TSPAN31, TSPAN33, TSPAN4, TSPEAR-AS1, TSPO, TSPOAP1, TSPOAP1-AS1, TSPYL1,
TSPYL2, TSPYL4, TSPYL5, TSR1, TSSC4, TSTD1, TSTD3, TTBK1, TTBK2, TTC1, TTC12, TTC12-DT, TTC14, TTC14-DT, TTC16, TTC17, TTC19, TTC21A, TTC22, TTC23, TTC23L, TTC23L-AS1, TTC24, TTC29, TTC3,
TTC32, TTC33, TTC34, TTC38, TTC39A-AS1, TTC41P, TTC7A, TTC7B-AS1, TTC8, TTC9B, TTC9C, TTF1, TTF2, TTI1, TTI2, TTK, TTLL1, TTLL10, TTLL11, TTLL12, TTLL13, TTLL3, TTLL4, TTLL5, TTLL6,
TTLL7, TTLL9, TTTY14, TTYH1, TTYH3, TUB, TUBA1A, TUBA1B, TUBA3FP, TUBA4A, TUBB, TUBB4B, TUBD1, TUBE1, TUBG2, TUBGCP3, TUBGCP4, TUBGCP5, TUBGCP6, TUFM, TUFT1, TULP3, TUSC2, TUT1, TUT7,
TVP23B, TWF1, TWNK, TXLNA, TXLNB, TXLNG, TXN2, TXNDC11, TXNDC12, TXNDC17, TXNDC5, TXNDC9, TXNIP, TXNL1, TXNL4B, TXNRD1, TXNRD2, TYK2, TYMS, TYSND1, TYW1, TYW1B, TYW2, TYW5, TZMP1,
U2AF1L4, U2AF2, U2SURP, U2SURP-AS1, U73169.1, UACA, UAP1, UBA1, UBA2, UBA5, UBA52, UBAC2, UBALD1, UBAP1, UBAP2, UBAP2L, UBASH3B, UBB, UBC, UBE2A, UBE2B, UBE2D2, UBE2D3, UBE2F, UBE2F-SCLY,
UBE2G1, UBE2L5, UBE2M, UBE2N, UBE2O, UBE2R2, UBE2S, UBE2T, UBE2U, UBE2V1, UBE2V2, UBE2W, UBE2Z, UBE3A, UBE3D, UBE4A, UBE4B, UBFD1, UBIAD1, UBL3, UBL5, UBL7, UBL7-DT, UBN1, UBN2,
UBOX5, UBP1, UBQLN1, UBQLN1-AS1, UBR1, UBR4, UBR5, UBR7, UBTD1, UBXN1, UBXN10, UBXN11, UBXN2A, UBXN2B, UBXN4, UBXN6, UBXN8, UCHL3, UCHL5, UCP2, UEVLD, UFC1, UFD1-AS1, UFM1, UFSP2,
UGCG, UGDH, UGDH-AS1, UGGT1, UGGT2, UGP2, UHRF1, ULBP1, ULBP2, ULBP3, ULK3, ULK4, UMAD1, UMPS, UNC119B, UNC13B, UNC13D, UNC45A, UNC79, UNKL, UNKL-AS1, UPF2, UPF3A, UPF3B, UPRT,
UQCC1, UQCC2, UQCC4, UQCC6, UQCR10, UQCR11, UQCRC1, UQCRC2, UQCRFS1, UQCRH, UQCRQ, URB1, URI1, URM1, UROD, UROS, USF1, USF2, USF3, USH2A, USP1, USP11, USP16, USP18, USP19,
USP2, USP2-AS1, USP20, USP21, USP22, USP28, USP3, USP30, USP36, USP37, USP38, USP39, USP40, USP42, USP43, USP45, USP47, USP48, USP5, USP50, USP54, USP6NL, USP8, USP9X, UST,
UTP11, UTP15, UTP23, UTP25, UTP3, UTP6, UTRN, UVRAG, UVSSA, UXS1, UXT, UXT-AS1, VAC14, VAMP1, VAMP7, VAMP8, VANGL1, VAPA, VARS1, VAT1, Vault-3, VAX2, VBP1, VCF1, VCF2,
VCP, VCPIP1, VCPKMT, VDAC1, VDAC2, VDAC3, VEGFA, VEGFB, VEZT, VGLL4, VHL, VIPAS39, VIRMA, VIRMA-DT, VKORC1, VLDLR, VLDLR-AS1, VMA12, VMA21, VMA22, VMAC, VMP1, VN1R12P, VOPP1, VPS13A,
VPS13B, VPS13B-DT, VPS13C, VPS18, VPS25, VPS26A, VPS26B, VPS26BP1, VPS26C, VPS28, VPS29, VPS33A, VPS33B, VPS33B-DT, VPS35, VPS35L, VPS37A, VPS37D, VPS39, VPS45, VPS4B, VPS50, VPS52, VPS53, VPS8,
VRK1, VRK3, VRTN, VSIG10, VTA1, VTN, VTRNA1-3, VTRNA2-1, VWA3A, VWA3B, VWA5B1, VWA7, VWA8, VWA8-AS1, VWDE, WAC, WARS1, WARS2, WARS2-AS1, WAS, WASF2, WASF3, WASHC3, WASHC4, WBP1,
WBP11, WBP2, WDHD1, WDPCP, WDR1, WDR11, WDR11-DT, WDR12, WDR13, WDR17, WDR19, WDR20, WDR24, WDR25, WDR26, WDR27, WDR3, WDR31, WDR33, WDR35, WDR35-DT, WDR36, WDR37, WDR38, WDR4,
WDR41, WDR44, WDR45, WDR45B, WDR46, WDR47, WDR48, WDR54, WDR5B, WDR5B-DT, WDR6, WDR62, WDR7, WDR70, WDR73, WDR77, WDR81, WDR87, WDR90, WDR93, WDR97, WDSUB1, WDTC1, WEE2, WEE2-AS1,
WFDC3, WFS1, WHAMM, WHR1, WHRN, WHSC1L2P, WIPF2, WIPI1, WIPI2, WIZ, WLS, WNK1, WNK2, WNK3, WNT1, WNT10B, WRAP53, WRNIP1, WSB1, WTAP, WWC1, WWOX, WWP2, WWTR1, WWTR1-AS1,
XBP1, XIST, XK, XKR9, XPC, XPNPEP2, XPNPEP3, XPO1, XPO4, XPO5, XPOT, XPOTP1, XPR1, XRCC1, XRCC2, XRCC3, XRCC4, XRN2, XRRA1, XTBD1, XYLT2, YAE1, YAE1-DT, YARS2, YBEY,
YBX1, YBX3, YEATS4, YIF1A, YIPF1, YIPF2, YIPF3, YIPF5, YIPF6, YJU2B, YLPM1, YME1L1, YOD1, YPEL2, YPEL5, YTHDC1, YTHDC2, YTHDF2, YTHDF3, YWHAB, YWHAE, YWHAH-AS1, YWHAQ, YWHAZ, YY1AP1,
Y_RNA, Z68871.1, Z93930.2, Z94721.1, Z97653.1, Z98752.4, Z99943.1, ZBBX, ZBED11, ZBED3-AS1, ZBED4, ZBED5, ZBED5-AS1, ZBED6, ZBED8, ZBED8L, ZBTB11, ZBTB14, ZBTB17, ZBTB2, ZBTB20-AS5, ZBTB22, ZBTB3, ZBTB35, ZBTB37,
ZBTB4, ZBTB40, ZBTB41, ZBTB43, ZBTB45, ZBTB47, ZBTB48, ZBTB49, ZBTB6, ZBTB8A, ZBTB9, ZC2HC1A, ZC2HC1C, ZC3H10, ZC3H12A, ZC3H13, ZC3H14, ZC3H15, ZC3H3, ZC3H6, ZC3H7A, ZC3HAV1, ZC3HC1, ZC4H2, ZCCHC12,
ZCCHC17, ZCCHC2, ZCCHC7, ZCCHC8, ZCCHC9, ZCWPW1, ZCWPW2, ZDHHC1, ZDHHC11, ZDHHC16, ZDHHC17, ZDHHC20, ZDHHC23, ZDHHC24, ZDHHC4, ZDHHC5, ZDHHC7, ZEB1, ZEB1-AS1, ZER1, ZFAND1, ZFAND2B, ZFAND3, ZFAND3-DT, ZFAND4,
ZFAND5, ZFAND6, ZFAS1, ZFAT, ZFC3H1, ZFHX2, ZFHX3, ZFHX3-AS1, ZFP1, ZFP36L1, ZFP36L2, ZFP37, ZFP62, ZFP90, ZFP91, ZFPL1, ZFR, ZFTRAF1, ZFYVE1, ZFYVE16, ZFYVE19, ZFYVE21, ZFYVE26, ZFYVE27, ZFYVE28,
ZHX2, ZHX3, ZIC1, ZIC4, ZIM2, ZKSCAN3, ZMAT1, ZMAT2, ZMAT5, ZMPSTE24, ZMYM2, ZMYM5, ZMYND10, ZMYND8, ZNF101, ZNF106, ZNF114, ZNF12, ZNF121, ZNF132, ZNF133, ZNF138, ZNF14, ZNF140, ZNF143,
ZNF143-AS1, ZNF146, ZNF148, ZNF165, ZNF169, ZNF17, ZNF174, ZNF18, ZNF181, ZNF184, ZNF19, ZNF195, ZNF2, ZNF20, ZNF200, ZNF202, ZNF205, ZNF207, ZNF213, ZNF213-AS1, ZNF214, ZNF215, ZNF219, ZNF23, ZNF232,
ZNF232-AS1, ZNF24, ZNF248, ZNF25, ZNF25-DT, ZNF250, ZNF251, ZNF252P, ZNF253, ZNF263, ZNF266, ZNF267, ZNF273, ZNF276, ZNF277, ZNF28, ZNF280C, ZNF280D, ZNF281, ZNF286A, ZNF287, ZNF292, ZNF295-AS1, ZNF3, ZNF30,
ZNF302, ZNF304, ZNF311, ZNF318, ZNF322, ZNF324, ZNF324B, ZNF331, ZNF333, ZNF337-AS1, ZNF341-AS1, ZNF346, ZNF354A, ZNF354B, ZNF365, ZNF37BP, ZNF384, ZNF385C, ZNF391, ZNF394, ZNF395, ZNF396, ZNF398, ZNF407, ZNF407-AS1,
ZNF41, ZNF410, ZNF414, ZNF420, ZNF426, ZNF426-DT, ZNF428, ZNF429, ZNF431, ZNF432, ZNF433, ZNF433-AS1, ZNF44, ZNF440, ZNF441, ZNF442, ZNF443, ZNF444, ZNF446, ZNF449, ZNF451, ZNF454, ZNF461, ZNF468, ZNF473,
ZNF473-AS1, ZNF474, ZNF475, ZNF484, ZNF487, ZNF490, ZNF491, ZNF497, ZNF500, ZNF501, ZNF506, ZNF510, ZNF511, ZNF512, ZNF514, ZNF516-AS1, ZNF519, ZNF524, ZNF526, ZNF530, ZNF540, ZNF546, ZNF548, ZNF552, ZNF561,
ZNF561-AS1, ZNF562, ZNF563, ZNF564, ZNF565, ZNF56P, ZNF57, ZNF570, ZNF571, ZNF571-AS1, ZNF574, ZNF575, ZNF580, ZNF581, ZNF584, ZNF585A, ZNF586, ZNF587B, ZNF589, ZNF592, ZNF594, ZNF594-DT, ZNF596, ZNF597, ZNF598,
ZNF599, ZNF607, ZNF608, ZNF610, ZNF614, ZNF619, ZNF620, ZNF621, ZNF623, ZNF624, ZNF625, ZNF627, ZNF638, ZNF646, ZNF652, ZNF653, ZNF654, ZNF664, ZNF668, ZNF669, ZNF670, ZNF670-ZNF695, ZNF672, ZNF674, ZNF674-AS1,
ZNF680, ZNF684, ZNF687, ZNF687-AS1, ZNF688, ZNF689, ZNF691, ZNF691-DT, ZNF692, ZNF692-DT, ZNF695, ZNF700, ZNF706, ZNF709, ZNF710, ZNF713, ZNF714, ZNF718, ZNF721, ZNF736, ZNF74, ZNF740, ZNF746, ZNF749, ZNF75D,
ZNF76, ZNF761, ZNF764, ZNF767P, ZNF768, ZNF77, ZNF770, ZNF772, ZNF774, ZNF775, ZNF775-AS1, ZNF776, ZNF778, ZNF782, ZNF783, ZNF784, ZNF785, ZNF787, ZNF789, ZNF79, ZNF790, ZNF790-AS1, ZNF791, ZNF793, ZNF793-AS1,
ZNF799, ZNF8, ZNF8-DT, ZNF8-ERVK3-1, ZNF808, ZNF81, ZNF823, ZNF827, ZNF837, ZNF839, ZNF84, ZNF84-DT, ZNF843, ZNF852, ZNF860, ZNF862, ZNF865, ZNF875, ZNF878, ZNF890P, ZNF892, ZNF92, ZNF93, ZNFX1, ZNG1B,
ZNHIT1, ZNHIT2, ZNHIT6, ZNRD2, ZNRF1, ZNRF2, ZNRF3, ZP1, ZP2, ZPR1, ZRANB3, ZRSR2, ZSCAN1, ZSCAN16, ZSCAN18, ZSCAN20, ZSCAN21, ZSCAN22, ZSCAN23, ZSCAN25, ZSCAN26, ZSCAN29, ZSCAN32, ZSCAN5A, ZSCAN5A-AS1,
ZSCAN9, ZSWIM1, ZSWIM2, ZSWIM3, ZSWIM4, ZSWIM7, ZSWIM8, ZSWIM9, ZWILCH, ZWINT, ZZEF1, ZZZ3
